Organism: Homo sapiens
Source: ChEA3, Enrichr query co-occurrence library
Content: the 300 genes that most often appear with the factor in gene lists submitted for enrichment analysis

Co-occurring genes (299):
NCOA3, TCF7L2, NR3C1, CREB1, BBX, TRAF3, NIPBL, GSK3B, MBNL1, TAOK1, PIK3R1, NFIB, ROCK2, AFF4, CHD9, PDPK1, PTEN, CTDSP2, LPP, EGR1, ERBIN, ATRX, TBL1XR1, PHIP, KMT2C,
NFAT5, LCOR, TNPO1, TNRC6B, BPTF, TCF12, CHD6, BCLAF1, BHLHE40, SP3, ASH1L, RBM39, SMAD4, GNPDA1, MATR3, HNRNPU, PUM2, MED13, EPRS1, ARHGAP5, BRWD1, STAG2, JMJD1C, SP1, NFIA,
USP34, PXDN, HIF1A, TRIP12, NF1, PPP1R12A, SCAF11, OSBPL8, ZNF292, ATXN1, DDR2, NCOR1, RSF1, KMT2A, ZBTB20, JUN, ARID2, ANKRD17, FOXP1, MAPK1, ZMYM2, MYCBP2, SLC38A2, KIF5B, DICER1,
HOOK3, MBD1, IL6ST, ARID4B, UBR5, BMPR2, PBRM1, ZFR, HIPK3, FNDC3B, SPAG9, CREBBP, ROCK1, UBE3A, MEF2A, MKLN1, AKAP13, PPP1CB, WNK1, HELZ, MBNL2, MEF2C, PUM1, NUFIP2, ARID1A,
ZNF638, ZMYND8, EP300, PRRC2C, ZFHX3, KLHL24, AHNAK, ANKRD12, SMG1, PAPOLA, NRIP1, CREBRF, MTDH, GDNF, MAP3K1, PHF3, SRCAP, ARHGEF12, APC, CLTC, OXR1, DYRK1A, EFNA2, SUZ12, PJA2,
RANBP2, RICTOR, STAT3, PICALM, PCMTD1, TRIM33, BIRC6, DDX3X, NUCKS1, CEP350, PKN1, CBX5, MED13L, YWHAZ, SETD2, SPTBN1, RORA, ARID5B, PHC3, POLR1G, CPEB4, DST, FOXO3, WAC, MAN1A2,
HOOK1, ACAP2, CLOCK, RREB1, DMXL1, CUX1, ATP2A2, DDX17, XPO1, CUL3, ZEB2, ANKRD11, SMAD2, ZKSCAN1, MGAM, IGF1R, BAZ2B, ASXL2, PDS5A, ATP2B1, ITM2C, CANX, SNX13, KMT2E, EEA1,
RB1, RO60, USP9X, CELF2, RASA1, TFRC, PDS5B, DPYSL2, KLF6, SMARCA2, TOP1, TXNIP, BRIP1, MIB1, PMEPA1, HHAT, CAPRIN1, TRPS1, ZEB1, PKN2, SLC38A1, STRN3, HECTD1, NCOA2, MAP3K2,
RERE, LNPEP, RBPJ, ARID1B, SMARCA5, CDK6, MYC, SMC3, FNDC3A, APP, CSDE1, HIPK2, FOS, TTC3, PAK2, KLF9, SMAD5, FBXW7, RB1CC1, PIK3CA, CHD2, PTBP3, ATF7IP, NUP153, NCKAP1,
INSL6, TEAD1, PIK3C2A, TOP2B, MYH9, FRYL, PURA, LIFR, KAT6A, FCHO2, CHD1, TPR, MACF1, SERBP1, USP47, CTNNB1, SCAMP1, SRRM2, STAT1, FBXO11, XRN1, PRKACB, RTN4, SBNO1, HIVEP2,
AKAP11, SF3B1, UTRN, TLK1, RYBP, PAFAH1B1, OGA, PSD3, IRF2BP2, MYO9A, TNRC6A, ASAP1, DLGAP5, ZMYND11, LRIG1, NFE2L2, PRNP, CCDC88A, ZMIZ1, DHX15, ZBTB38, NCOA1, ADD3, NAP1L1, GLS2,
SEC62, SKIL, NR2C2, NKTR, REV3L, NFIC, ACTR2, QSER1, ETNK1, CBFB, ATM, ADAM10, INTS6, IQGAP1, THOC2, ZFX, SLC4A7, WSB1, YY1, SRSF11, ETS1, SOS1, ATXN2, TRIO

Transcription factor: ZNF148 (zinc finger protein 148)
